Organism: Homo sapiens
Source: Enrichr library Virus-Host PPI P-HIPSTer 2020
Set type: human proteins that interact, or are predicted to interact, with a virus or viral protein
Resource: http://phipster.org/

Genes (30):
ATM, BRCA1, CD55, CXADR, FN1, GRB2, MCM7, PAICS, PSMC1, PSMC2, PSMC4, PSMC5, PSMC6, RAD23B, SFN, SRC, STAT1, TAP2, TERF1, TERF2, TK1, UBC, UBD, VCP, YWHAB,
YWHAE, YWHAG, YWHAH, YWHAQ, YWHAZ

Set: Echovirus E20 2C
